# Nateglinide Action Pathway

Organism: Rattus norvegicus
Source: SMPDB, Enrichment Map gene sets
Note: members projected from human orthologs

Genes (6):
Slc2a2, Cacnb1, Ins2, Abcc8, Cacna1a, Cacna2d2

Identifier: SMP0000453
